# meibomian gland

Organism: Mus musculus
Source: Alliance of Genome Resources curated wild-type expression
Aspect: anatomical structure

Genes expressed here (7):
- Klf5 (Kruppel-like transcription factor 5): (TS27, RNA in situ) PMID:21600198; (TS28, RNA in situ) PMID:21600198
- Runx3 (runt related transcription factor 3): (TS28, RT-PCR) PMID:23532528
- Barx1 (BarH-like homeobox 1): (TS28, RT-PCR) PMID:23532528
- Pax6 (paired box 6): (TS28, RT-PCR) PMID:23532528
- Runx1 (runt related transcription factor 1): (TS28, RT-PCR) PMID:23532528; (TS28, knock-in reporter) PMID:23532528
- Runx2 (runt related transcription factor 2): (TS28, RT-PCR) PMID:23532528
- Barx2 (BarH-like homeobox 2): (TS28, RT-PCR) PMID:23532528

Identifier: EMAPA:37011
Parent terms: is a eye skin gland; is a modified sebaceous gland; part of eyelid tarsus
